Set: RUNX3 regulates NOTCH signaling
Species: Homo sapiens
Database: Harmonizome dataset Reactome Pathways 2024
Link: https://reactome.org/PathwayBrowser/#/R-HSA-8941856
Set type: pathway
Association: protein-pathway associations from curated pathways
Measurement: association by literature curation

Genes (14):
NOTCH1 EP300 HES1 SNW1 MAMLD1 RBPJ CREBBP MAML1 RUNX3 KAT2B JAG1 MAML3 MAML2 KAT2A
